Organism: Mus musculus (genes given as human orthologs)
Source: Harmonizome dataset MPO Gene-Phenotype Associations
Set type: phenotype
Association: gene-phenotype associations from phenotyping studies of knockout mice
Measurement: association by various assays depending on phenotype

Genes (28):
- CRYM (crystallin mu)
- PAX8 (paired box 8)
- SLC16A2 (solute carrier family 16 member 2)
- CPE (carboxypeptidase E)
- GHR (growth hormone receptor)
- GPD2 (glycerol-3-phosphate dehydrogenase 2)
- ARRDC3 (arrestin domain containing 3)
- THRA (thyroid hormone receptor alpha)
- FRK (fyn related Src family tyrosine kinase)
- RUNX2 (RUNX family transcription factor 2)
- SMPD3 (sphingomyelin phosphodiesterase 3)
- DIO1 (iodothyronine deiodinase 1)
- EDN2 (endothelin 2)
- NCOA1 (nuclear receptor coactivator 1)
- ITPRID2 (ITPR interacting domain containing 2)
- DIO3 (iodothyronine deiodinase 3)
- MED1 (mediator complex subunit 1)
- NCOR1 (nuclear receptor corepressor 1)
- TG (thyroglobulin)
- THRB (thyroid hormone receptor beta)
- TSHR (thyroid stimulating hormone receptor)
- VIPR2 (vasoactive intestinal peptide receptor 2)
- TTR (transthyretin)
- TRHR (thyrotropin releasing hormone receptor)
- SLCO1C1 (solute carrier organic anion transporter family member 1C1)
- AGRP (agouti related neuropeptide)
- UCP1 (uncoupling protein 1)
- NR1I3 (nuclear receptor subfamily 1 group I member 3)

Gene set: abnormal triiodothyronine level
anomaly in the amount of a thyroid hormone that regulates growth and development, controls some metabolic processes and body temperature, and negatively regulates secretion of thyrotropin by the pituitary gland (Mammalian Phenotype Ontology, MP_0005472)
Link: http://www.informatics.jax.org/searches/Phat.cgi?id=MP:0005472
